positive regulation of transcription of Notch receptor target
Macaca mulatta, Gene Ontology annotations

The activation of transcription of specific genes as a result of Notch signaling, mediated by the Notch intracellular domain.

Identifier: GO:0007221
Parent terms: is a positive regulation of transcription by RNA polymerase II; part of Notch signaling pathway
Aspect: biological process
Evidence codes: IBA biological aspect of ancestor; IEA electronic annotation

Genes annotated directly (4):
- MAML1 (mastermind like transcriptional coactivator 1): involved in, IBA; IEA
- MAML2 (mastermind like transcriptional coactivator 2): involved in, IBA; IEA
- MAML3 (mastermind like transcriptional coactivator 3): involved in, IBA; IEA
- RBPJ (recombination signal binding protein for immunoglobulin kappa J region): involved in, IEA
